Emtricitabine
Homo sapiens, DSigDB

Evidence: ChEMBL activity

Targets (3):
- ABCC1 (ATP binding cassette subfamily C member 1 (ABCC1 blood group))
- ABCC3 (ATP binding cassette subfamily C member 3)
- ABCC2 (ATP binding cassette subfamily C member 2)
